positive regulation of pinocytosis
Canis lupus familiaris, Gene Ontology annotations

Any process that activates, maintains or increases the rate of pinocytosis. Pinocytosis is the process in which cells take in liquid material from their external environment; literally 'cell drinking'. Liquid is enclosed in vesicles, formed by invagination of the plasma membrane. These vesicles then move into the cell and pass their contents to endosomes.

Identifier: GO:0048549
Synonyms: up regulation of pinocytosis; up-regulation of pinocytosis; upregulation of pinocytosis
Parent terms: is a positive regulation of endocytosis; is a regulation of pinocytosis
Regulates: positively regulates pinocytosis
Child terms with annotated genes: positive regulation of macropinocytosis (2)
Aspect: biological process
Evidence codes: IEA electronic annotation; ISS sequence or structural similarity

Genes annotated directly (4):
- ANKFY1 (ankyrin repeat and FYVE domain containing 1): involved in, IEA
- CDC42 (cell division cycle 42): involved in, ISS
- CLN3 (CLN3 lysosomal/endosomal transmembrane protein, battenin): involved in, IEA; ISS
- PPT1 (palmitoyl-protein thioesterase 1): involved in, IEA

Further genes annotated to more specific terms (2):
- APPL2 (adaptor protein, phosphotyrosine interacting with PH domain and leucine zipper 2)
- APPL1 (adaptor protein, phosphotyrosine interacting with PH domain and leucine zipper 1)
